Organism: Homo sapiens
Source: miEAA, GO Annotations indirect mature

microRNAs (134):
hsa-miR-6754-5p, hsa-miR-559, hsa-miR-4462, hsa-miR-4300, hsa-miR-1207-5p, hsa-miR-1909-3p, hsa-miR-5192, hsa-miR-21-5p, hsa-miR-127-5p, hsa-miR-4270, hsa-miR-6132, hsa-miR-6813-5p, hsa-miR-6836-5p, hsa-miR-920, hsa-miR-372-5p, hsa-miR-6749-3p, hsa-miR-17-5p, hsa-miR-4704-3p, hsa-miR-548h-5p, hsa-miR-4467, hsa-miR-548ae-5p, hsa-miR-2276-5p, hsa-miR-6730-3p, hsa-miR-200c-3p, hsa-miR-4723-3p,
hsa-miR-92b-5p, hsa-miR-6726-5p, hsa-miR-3914, hsa-miR-7111-5p, hsa-miR-377-3p, hsa-miR-5698, hsa-miR-3192-5p, hsa-miR-4472, hsa-miR-548ar-5p, hsa-miR-324-5p, hsa-miR-615-3p, hsa-miR-4665-5p, hsa-miR-548i, hsa-miR-4762-5p, hsa-miR-200b-3p, hsa-miR-548ap-5p, hsa-miR-1234-3p, hsa-miR-4691-5p, hsa-miR-548ak, hsa-miR-30a-5p, hsa-miR-5010-5p, hsa-miR-3190-5p, hsa-miR-6792-3p, hsa-miR-9-3p, hsa-miR-6770-3p,
hsa-miR-616-5p, hsa-miR-548au-5p, hsa-miR-625-5p, hsa-miR-4787-5p, hsa-miR-4688, hsa-miR-548c-5p, hsa-miR-3681-3p, hsa-miR-373-5p, hsa-miR-6721-5p, hsa-miR-6827-5p, hsa-miR-4644, hsa-miR-548as-5p, hsa-miR-885-3p, hsa-miR-185-5p, hsa-miR-8084, hsa-miR-6090, hsa-miR-371b-5p, hsa-miR-1-3p, hsa-miR-4292, hsa-miR-6789-5p, hsa-miR-6743-5p, hsa-miR-412-3p, hsa-miR-6820-5p, hsa-miR-371a-5p, hsa-miR-8065,
hsa-miR-20a-5p, hsa-miR-30c-5p, hsa-miR-6791-5p, hsa-miR-548a-5p, hsa-miR-6722-3p, hsa-miR-504-5p, hsa-miR-4435, hsa-miR-124-3p, hsa-miR-1275, hsa-miR-7110-3p, hsa-miR-888-3p, hsa-miR-6824-5p, hsa-miR-4278, hsa-miR-6769b-3p, hsa-miR-93-5p, hsa-miR-548ad-5p, hsa-miR-451a, hsa-miR-548w, hsa-miR-548j-5p, hsa-miR-335-5p, hsa-miR-6777-3p, hsa-miR-6892-3p, hsa-miR-216a-3p, hsa-miR-4763-3p, hsa-miR-4447,
hsa-miR-2277-3p, hsa-miR-429, hsa-miR-3667-3p, hsa-miR-3620-3p, hsa-miR-642a-5p, hsa-miR-128-3p, hsa-miR-155-5p, hsa-miR-6085, hsa-miR-6870-5p, hsa-miR-548aq-5p, hsa-miR-548o-5p, hsa-miR-5591-5p, hsa-miR-3191-3p, hsa-miR-4306, hsa-miR-4723-5p, hsa-miR-548d-5p, hsa-miR-26b-5p, hsa-miR-7107-5p, hsa-miR-548bb-5p, hsa-miR-548am-5p, hsa-miR-10b-5p, hsa-miR-8485, hsa-miR-548ay-5p, hsa-miR-548b-5p, hsa-miR-548ab,
hsa-miR-4525, hsa-miR-548y, hsa-miR-103a-3p, hsa-miR-106b-5p, hsa-miR-3183, hsa-miR-940, hsa-miR-486-3p, hsa-miR-4441, hsa-miR-484

microRNA set: detection of mechanical stimulus (GO:0050982)
